# StemCell_Innes06_108genes

Organism: Homo sapiens
Source: GeneSigDB
Tissue: Stem Cell
Study organism: Human
Platform: Custom cDNA Array
Source paper: PMID 16547157, Table11

Table 1. Statistically Significant Differentially Regulated Genes in IR-Treated Lymphoblasts and Fibroblasts Classified into Functional Categories

Genes (99):
MDM2, FEN1, CSF1, CLCN6, LBR, SYNE1, MAP3K8, AMD1, PTH, GNL3, PTP4A1, TANK, CDKN1A, IL1R1, APBB3, TFF3, TNFRSF10B, LRPAP1, MCM7, LRP8, CTSD, CEBPG, RPGR, CDC6, GUK1,
CD55, PPP3CC, UNG, AKAP1, MCM3, GCH1, MLF2, PCNA, NEK2, CXCL9, EFEMP1, SIGMAR1, PPEF1, CCNA2, PRKCB, FGFR2, CSTF3, ITPR2, CDC20, RFC3, RPL27A, CDKN3, RPS19, TRAF2, IL6ST,
ODC1, MAD2L1, POLE, MCM2, MYC, BAX, CDK10, GSTT1, SRSF7, GFM2, TAP1, PLK3, CCNG1, CDC25B, GPX1, INSIG1, SPAG9, CCN2, RAB3A, CKS2, MCM4, RPS6KA1, RAB33A, SERPINA7, LMNB2,
MGST1, TNFSF4, IRF1, LIF, FGR, CCNB1, DDX21, C1QBP, KNG1, LAMB1, TCL1A, RFC4, CD4, MAP2K6, CAMK1, LINGO1, EBI3, KIT, KPNA2, AURKA, ITGA2, GADD45A, FAS, CEBPD
